# HEMATEIN

Organism: Homo sapiens
Source: Probes & Drugs

Targets (23):
- ALDH1A1 (aldehyde dehydrogenase 1 family member A1): biochemical pActivity 4.4
- FFP: biochemical pActivity 4.82
- USP2 (ubiquitin specific peptidase 2): biochemical pActivity 5.0
- KDM4E (lysine demethylase 4E): biochemical pActivity 5.45
- HSD17B10 (hydroxysteroid 17-beta dehydrogenase 10): biochemical pActivity 5.5
- CASP7 (caspase 7): biochemical pActivity 4.6
- GALK1 (galactokinase 1): biochemical pActivity 4.67
- MAPT (microtubule associated protein tau): biochemical pActivity 5.4
- KMT2A (lysine methyltransferase 2A): biochemical pActivity 4.6
- RECQL (RecQ like helicase): biochemical pActivity 5.4
- ALOX15 (arachidonate 15-lipoxygenase): biochemical pActivity 6.2
- THRB (thyroid hormone receptor beta): biochemical pActivity 4.47
- FBXO3 (F-box protein 3): biochemical pActivity 4.88
- CYP3A4 (cytochrome P450 family 3 subfamily A member 4): biochemical pActivity 4.55
- HPGD (15-hydroxyprostaglandin dehydrogenase): biochemical pActivity 4.57
- IMPA1 (inositol monophosphatase 1): biochemical pActivity 4.9
- ALOX12 (arachidonate 12-lipoxygenase, 12S type): biochemical pActivity 4.8
- BLM (BLM RecQ like helicase): biochemical pActivity 4.85
- MEN1 (menin 1): biochemical pActivity 4.6
- TDP1 (tyrosyl-DNA phosphodiesterase 1): biochemical pActivity 6.9
- MAPK1 (mitogen-activated protein kinase 1): biochemical pActivity 4.9
- APEX1 (apurinic/apyrimidinic endodeoxyribonuclease 1): biochemical pActivity 5.85
- CASP1 (caspase 1): biochemical pActivity 4.4
